# Hypocupremia

Organism: Homo sapiens
Source: DisGeNET, all sources
Class: Disease or Syndrome

Score 0.1 to 0.3 (3):
ATP7A, POLG, SLC25A42

Score below 0.1, mostly text-mined (20):
- CP (ceruloplasmin)
- ATP7B (ATPase copper transporting beta)
- HAMP (hepcidin antimicrobial peptide)
- DELYQ11 (Sertoli cell-only syndrome, Y-linked)
- AP1S1 (adaptor related protein complex 1 subunit sigma 1)
- SLC31A1 (solute carrier family 31 member 1)
- ERBB2 (erb-b2 receptor tyrosine kinase 2)
- IL6 (interleukin 6)
- LOX (lysyl oxidase)
- PAM (peptidylglycine alpha-amidating monooxygenase)
- SCO1 (synthesis of cytochrome C oxidase 1)
- SMPD1 (sphingomyelin phosphodiesterase 1)
- SOD1 (superoxide dismutase 1)
- SURF1 (SURF1 cytochrome c oxidase assembly factor)
- TF (transferrin)
- TGFBI (transforming growth factor beta induced)
- HEPH (hephaestin)
- CCS (copper chaperone for superoxide dismutase)
- SCO2 (synthesis of cytochrome C oxidase 2)
- CIT (citron rho-interacting serine/threonine kinase)

UMLS: C0268070
